Organism: Mus musculus
Source: TFLink, small-scale evidence

Targets (4):
- Ccnd1 (cyclin D1): inferred by curator [TRRUST]; PMID 14557550, 29087512
- Ccnd3 (cyclin D3): inferred by curator [TRRUST]; PMID 14557550, 29087512
- Cdkn1b (cyclin dependent kinase inhibitor 1B): inferred by curator [TRRUST]; PMID 14557550, 29087512
- Coro1a (coronin, actin binding protein 1A): inferred by curator [TRRUST]; PMID 14557550, 29087512

Transcription factor: Wnt1 (WNT family member 1)
